GOBP_IN_UTERO_EMBRYONIC_DEVELOPMENT
Homo sapiens, MSigDB 2026.2.Hs, GO biological process

in utero embryonic development

Exact source: GO:0001701

Members (76):
ACVR1C, ADAM10, ARNT2, ASCL2, ATF2, BAP1, BMP2, BMP5, BMP7, CASP8, CHD7, CHRD, CNOT1, CNOT2, CNOT3, COL3A1, CUL4A, E2F7, E2F8, EOMES, FGFR2, FLCN, FOXD3, FOXF1, FURIN,
FUT8, GCM1, GGNBP2, HAND1, HDAC3, HES1, HEY1, HEY2, HINFP, HOPX, HORMAD1, IFITM5, IGF1, IGF2, LIG4, MBNL1, MT-ND4, MYH6, NASP, NBN, NPM2, NR5A2, NRBP1, PDGFB, PKD1,
PKD2, PLK4, POU5F1, PRICKLE2, PTPRR, RBPJ, SOX15, SOX8, SRF, STIL, TAF10, TET1, TFAP2C, TFEB, TGFB3, TGFBR1, TMED2, UPB1, VEGFA, VPS54, WDR74, WNT7B, ZNF568, ZNF850, ZP3,
ZPR1
